Organism: Homo sapiens
Source: miEAA, miRTarBase mature

microRNAs (16):
- hsa-miR-106b-5p
- hsa-miR-1256
- hsa-miR-17-5p
- hsa-miR-18a-3p
- hsa-miR-20a-5p
- hsa-miR-20b-5p
- hsa-miR-24-3p
- hsa-miR-3185
- hsa-miR-3919
- hsa-miR-4642
- hsa-miR-509-3p
- hsa-miR-519d-3p
- hsa-miR-541-5p
- hsa-miR-5680
- hsa-miR-580-5p
- hsa-miR-93-5p

microRNA set: ARHGEF7
